dihydrofolate reductase activity
Caenorhabditis elegans, Gene Ontology annotations

Catalysis of the reaction: 5,6,7,8-tetrahydrofolate + NADP+ = 7,8-dihydrofolate + NADPH + H+.

Identifier: GO:0004146
Synonyms: dihydrofolate reduction
Parent terms: is a oxidoreductase activity, acting on the CH-NH group of donors, NAD or NADP as acceptor
Aspect: molecular function
Evidence codes: IBA biological aspect of ancestor; IEA electronic annotation

Genes annotated directly (1):
- dhfr-1 (Putative dihydrofolate reductase): enables, IEA; IBA
